Organism: Homo sapiens
Source: Harmonizome dataset HPO Gene-Disease Associations
Set type: phenotype
Association: gene-phenotype associations by mapping disease genes to disease phenotypes
Measurement: association by data aggregation

Genes (25):
- AGPS (alkylglycerone phosphate synthase)
- B3GALT6 (beta-1,3-galactosyltransferase 6)
- BMPR1B (bone morphogenetic protein receptor type 1B)
- CANT1 (calcium activated nucleotidase 1)
- CHST3 (carbohydrate sulfotransferase 3)
- COL2A1 (collagen type II alpha 1 chain)
- COMP (cartilage oligomeric matrix protein)
- CTC1 (CST telomere replication complex component 1)
- FGFR3 (fibroblast growth factor receptor 3)
- FLNB (filamin B)
- GDF5 (growth differentiation factor 5)
- IDUA (alpha-L-iduronidase)
- IFT140 (intraflagellar transport 140)
- IHH (Indian hedgehog signaling molecule)
- MATN3 (matrilin 3)
- MMP9 (matrix metallopeptidase 9)
- POC1A (POC1 centriolar protein A)
- RUNX2 (RUNX family transcription factor 2)
- SHOX (SHOX homeobox)
- SLC26A2 (solute carrier family 26 member 2)
- SLC39A13 (solute carrier family 39 member 13)
- TRAPPC2 (trafficking protein particle complex subunit 2)
- TRPV4 (transient receptor potential cation channel subfamily V member 4)
- WNT7A (Wnt family member 7A)
- ZBTB16 (zinc finger and BTB domain containing 16)

Gene list: aplasia/hypoplasia of the femur
Absence or underdevelopment of the femur. (Human Phenotype Ontology, HP_0005613)
Link: http://compbio.charite.de/hpoweb/showterm?id=HP:0005613
